fucosidosis
Homo sapiens, Alliance of Genome Resources disease annotations

An autosomal recessive lysosomal storage disease caused by a deficiency of ALPHA-L-FUCOSIDASE activity resulting in an accumulation of fucose containing SPHINGOLIPIDS; GLYCOPROTEINS, and mucopolysaccharides (GLYCOSAMINOGLYCANS) in lysosomes. The infantile form (type I) features psychomotor deterioration, MUSCLE SPASTICITY, coarse facial features, growth retardation, skeletal abnormalities, visceromegaly, SEIZURES, recurrent infections, and MACROGLOSSIA, with death occurring in the first decade of life. Juvenile fucosidosis (type II) is the more common variant and features a slowly progressive decline in neurologic function and angiokeratoma corporis diffusum. Type II survival may be through the fourth decade of life. (From Menkes, Textbook of Child Neurology, 5th ed, p87; Am J Med Genet 1991 Jan;38(1):111-31)

Identifier: DOID:14500
Synonyms: A-fucosidase deficiency; alpha-fucosidase deficiency; alpha Fucosidase Deficiency Disease; alpha-Fucosidase Deficiency Diseases; alpha-L-Fucosidase Deficiency; alpha L Fucosidase Deficiency Disease
Parent terms: is a carbohydrate metabolic disorder; is a Lysosomal Storage Diseases, Nervous System
Evidence codes: IAGP association of genotype and phenotype; IEA electronic annotation

Associated genes (1):
- FUCA1 (alpha-L-fucosidase 1): implicated, IAGP PMID:2642067; IAGP | implicated via orthology, IEA based on Fuca1 (Mmu)
